MST1R (macrophage stimulating 1 receptor)
Homo sapiens, KEA3, ARCHS4.coexp library

Content: genes co-expressed with the kinase across public RNA-seq samples

Co-expressed genes (300):
AMN TOR4A CLTB PIGR CAPN8 PLEK2 TMC4 MOGS SLC52A2 KCNK5 PTPRH DDR1 CLCA1 ITPR3 PLXNB2 ADAM15 KLK10 TMEM63A AHNAK2 PRSS8 SLC9A3 KRT19 TMBIM1 BCAR1 S100A16
PYGB TRIM31 MYO15B TMEM238L RRBP1 AGRN SLC44A4 ASS1 JUP IL17RE HKDC1 SYT8 FA2H LYPD8 FAM3D PPP1R16A RPS6KA4 NECTIN1 MALL LAMA5 EPS8L1 RHOD ALS2CL ARHGEF5 GMDS
GUCY2C CDC42EP5 CNKSR1 CELSR1 NBL1 DUOX2 TRIM29 INF2 CBLC EPHA2 CD151 CLCA4 KRT20 CDH17 ABHD17C ELF3 MVP ANXA8L1 MYO1A CTNND1 POF1B PTK6 PTPRF VIL1 TRIM15
FGFBP1 TNS4 MPZL2 NAPRT CLDN3 LLGL2 CLDN7 GNA11 SACK1H SCNN1A PMEPA1 PLCD3 MAL2 ACADVL ZMIZ2 B3GALT5 NET1 DMBT1 TPRN GIPC1 ITGA3 SACK1E SFN ANXA11 ABCC3
ITGB4 VILL MSLN CANT1 TRAF7 TJP3 PPP1R13L GJB4 ENTPD2 LAMB3 EHF CYP4F12 CAMSAP3 SLC12A7 ARHGEF34P CAPN5 TSPAN15 IRF6 EPPK1 BICDL2 SLC9A1 HNF4A PLS1 PCDH1 GPX2
SEMA3F TSPAN1 CDC50B DNM2 LRP5 GJB5 SSH3 ESRRA TMEM45B BCL9L EPCAM COL17A1 KRT7 AGR2 DVL1 SREBF1 SERPINB5 EVPL PLXNB1 VSIG2 CGN LAMC2 ANO9 MICALL2 PRR15L
FAM120A ARHGEF16 RAPGEFL1 EFNB1 SDC4 CDCP1 TSPAN8 NHSL3 SPINT1 CDC42EP1 TMEM259 CDX1 SCRIB MINK1 CNOT12 ANXA8 MOGAT2 MROH6 ANO1 ALDH1A3 KLF5 MYO1D ELMO3 GALE TINAGL1
RASSF7 SEMA3B SPINT2 S100P MUC1 PKP3 TMPRSS4 PADI1 MUC17 DAB2IP B4GALNT3 MISP CDC42BPB CTNNA1 MUC13 LSR PRR15 INTS1 MGAT4B ST14 MUC3A HSD11B2 MYO1E ZDHHC5 F11R
CEACAM5 ZBTB45P2 HR CAPN15 MYO5B JAG2 NIBAN2 MROH1 CRYBG2 TNFRSF21 GPA33 GALNT3 ST6GALNAC1 FUT3 ESRP1 ATP8B1 CDH3 FLNB USH1C PCNX3 CDHR2 DGAT1 LGALS4 TMEM54 FER1L4
PROM2 CDH1 EPS8L3 MYH14 CLUH PLCB3 BTNL3 BAIAP2L2 SDCBP2 SERINC2 MYO1C ARRDC1 CEACAM1 NOX1 GPRC5A EPS8L2 MUC2 OPLAH PPP1R14D MYOF ERBB3 ZBTB7B REG4 MAFK NXPE4
ATP1A1 PPL PLEC SEMA4B CRACR2B CDC42BPG VWA1 MTMR11 CLRN3 LPCAT4 ITGA2 PERP CAPN2 ATP2C2 CAPN1 CKMT1A RAB25 CEP170B ITGA6 KIAA1671 CDHR5 PLEKHN1 GJB3 FERMT1 HDGF
CDX2 LGALS3BP IHH ERN2 ACTN4 NHERF4 TRPM4 SLC16A5 TNRC18 ESRP2 B3GNT3 RHBDF1 TMEM184A DSG2 IL22RA1 PHGR1 FXYD3 ZG16 SHROOM3 BAIAP2L1 CES2 GCNT3 PRSS22 TST ENTPD8
